Organism: Homo sapiens
Source: Probes & Drugs

Targets (5):
- MEN1 (menin 1): biochemical pActivity 5.4
- GAA (alpha glucosidase): biochemical pActivity 5.4
- RORC (RAR related orphan receptor C): biochemical pActivity 4.55
- KMT2A (lysine methyltransferase 2A): biochemical pActivity 5.4
- VIPR1 (vasoactive intestinal peptide receptor 1): cellular pActivity 4.89

Compound: PD242073
